# ETS1 (ETS proto-oncogene 1, transcription factor) (part 8 of 11)

Organism: Homo sapiens
Source: GTRD 20.06
Method: at least one ChIP-seq meta-cluster of the factor in the promoter, -1000 to +100 bp from the transcription start site

Bound genes, continued:
LOC102723544, LOC102723566, LOC102723701, LOC102723831, LOC102723834, LOC102723838, LOC102723971, LOC102724023, LOC102724087, LOC102724159, LOC102724178, LOC102724220, LOC102724323, LOC102724434, LOC102724446, LOC102724624, LOC102724877, LOC105274304, LOC105369147, LOC105369167, LOC105369187, LOC105369306, LOC105369308, LOC105369515, LOC105369728,
LOC105369885, LOC105369908, LOC105369911, LOC105369995, LOC105370024, LOC105370047, LOC105370061, LOC105370103, LOC105370185, LOC105370489, LOC105370532, LOC105370600, LOC105370670, LOC105370764, LOC105370769, LOC105370777, LOC105370792, LOC105370802, LOC105370921, LOC105370941, LOC105370947, LOC105370969, LOC105371046, LOC105371062, LOC105371083,
LOC105371240, LOC105371279, LOC105371430, LOC105371712, LOC105371734, LOC105371735, LOC105371762, LOC105371773, LOC105371789, LOC105371856, LOC105371887, LOC105371899, LOC105371956, LOC105372061, LOC105372143, LOC105372165, LOC105372209, LOC105372253, LOC105372295, LOC105372424, LOC105372430, LOC105372435, LOC105372480, LOC105372558, LOC105372705,
LOC105372710, LOC105372725, LOC105372738, LOC105372753, LOC105372969, LOC105372988, LOC105372990, LOC105373223, LOC105373346, LOC105373352, LOC105373418, LOC105373440, LOC105373496, LOC105373888, LOC105373953, LOC105373974, LOC105374042, LOC105374088, LOC105374308, LOC105374328, LOC105374428, LOC105374796, LOC105374901, LOC105374943, LOC105374971,
LOC105375148, LOC105375303, LOC105375614, LOC105375743, LOC105375747, LOC105375826, LOC105375878, LOC105375888, LOC105375903, LOC105375924, LOC105376060, LOC105376070, LOC105376314, LOC105376350, LOC105376805, LOC105376892, LOC105376944, LOC105377134, LOC105377155, LOC105377329, LOC105377366, LOC105377797, LOC105377862, LOC105378044, LOC105378289,
LOC105378305, LOC105378482, LOC105378933, LOC105379051, LOC105379178, LOC105379224, LOC105379327, LOC107984010, LOC107984098, LOC107984365, LOC107984399, LOC107984574, LOC107984643, LOC107984851, LOC107984948, LOC107984970, LOC107985020, LOC107985101, LOC107985126, LOC107985433, LOC107985532, LOC107985579, LOC107985688, LOC107985789, LOC107985792,
LOC107985876, LOC107986178, LOC107986277, LOC107986281, LOC107986448, LOC107986768, LOC107986822, LOC107987014, LOC107987142, LOC112267992, LOC112268032, LOC112268136, LOC112268162, LOC112268198, LOC112268252, LOC112268270, LOC112268411, LOC112268475, LOC115308161, LOC117779438, LOC119746555, LOC121627959, LOC122526780, LOC124900185, LOC124900186,
LOC124900188, LOC124900192, LOC124900193, LOC124900202, LOC124900203, LOC124900210, LOC124900217, LOC124900223, LOC124900228, LOC124900239, LOC124900240, LOC124900243, LOC124900246, LOC124900256, LOC124900268, LOC124900270, LOC124900275, LOC124900284, LOC124900285, LOC124900291, LOC124900305, LOC124900306, LOC124900311, LOC124900314, LOC124900316,
LOC124900320, LOC124900322, LOC124900329, LOC124900333, LOC124900339, LOC124900362, LOC124900370, LOC124900372, LOC124900375, LOC124900376, LOC124900379, LOC124900383, LOC124900396, LOC124900398, LOC124900399, LOC124900402, LOC124900406, LOC124900409, LOC124900410, LOC124900414, LOC124900421, LOC124900428, LOC124900430, LOC124900432, LOC124900436,
LOC124900443, LOC124900452, LOC124900464, LOC124900476, LOC124900488, LOC124900494, LOC124900496, LOC124900521, LOC124900524, LOC124900536, LOC124900537, LOC124900558, LOC124900564, LOC124900577, LOC124900589, LOC124900609, LOC124900637, LOC124900890, LOC124901189, LOC124901194, LOC124901355, LOC124901405, LOC124901449, LOC124901526, LOC124901582,
LOC124901619, LOC124901827, LOC124901861, LOC124901990, LOC124902013, LOC124902076, LOC124902101, LOC124902108, LOC124902280, LOC124902338, LOC124902453, LOC124902534, LOC124902596, LOC124902629, LOC124902709, LOC124902723, LOC124902752, LOC124902769, LOC124902815, LOC124902828, LOC124902847, LOC124902860, LOC124902923, LOC124902940, LOC124902964,
LOC124903031, LOC124903037, LOC124903101, LOC124903372, LOC124903387, LOC124903398, LOC124903416, LOC124903436, LOC124903523, LOC124903567, LOC124903629, LOC124903667, LOC124903670, LOC124903750, LOC124903852, LOC124903883, LOC124903931, LOC124903956, LOC124904039, LOC124904048, LOC124904072, LOC124904137, LOC124904154, LOC124904242, LOC124904411,
LOC124904434, LOC124904441, LOC124904478, LOC124904498, LOC124904522, LOC124904535, LOC124904542, LOC124904544, LOC124904546, LOC124904553, LOC124904613, LOC124904631, LOC124904642, LOC124904669, LOC124904671, LOC124904686, LOC124904695, LOC124904767, LOC124904795, LOC124904806, LOC124904880, LOC124904890, LOC124904917, LOC124904963, LOC124904975,
LOC124905013, LOC124905092, LOC124905119, LOC124905134, LOC124905170, LOC124905176, LOC124905716, LOC124906140, LOC124906145, LOC124906195, LOC124906209, LOC124906346, LOC124906350, LOC124906382, LOC124906551, LOC124906685, LOC124906712, LOC124906892, LOC124907725, LOC124907880, LOC124907890, LOC124907978, LOC124909376, LOC124909425, LOC127814295,
LOC154449, LOC196469, LOC283299, LOC283683, LOC284788, LOC284798, LOC375196, LOC388282, LOC389199, LOC389602, LOC390332, LOC391713, LOC400622, LOC400627, LOC401703, LOC403312, LOC613206, LOC644169, LOC645266, LOC645482, LOC645967, LOC646012, LOC646548, LOC729732, LOC730098,
LOC730338, LOC730668, LOC93429, LOC93463, LOH12CR2, LOHAN2, LONP1, LONP2, LONRF1, LONRF3, LOX, LOXHD1, LOXL1, LOXL1-AS1, LOXL2, LOXL2-AS1, LOXL3, LOXL4, LPAR1, LPAR2, LPAR3, LPAR5, LPAR6, LPCAT1, LPCAT2,
LPCAT3, LPCAT4, LPGAT1, LPGAT1-AS1, LPIN1, LPIN2, LPIN3, LPO, LPP, LPP-AS2, LPXN, LRAT, LRATD1, LRATD2, LRBA, LRCH1, LRCH3, LRCH4, LRCOL1, LRFN2, LRFN3, LRFN4, LRFN5, LRG1, LRGUK,
LRIF1, LRIG1, LRIG2, LRIG2-DT, LRIG3, LRIG3-DT, LRMDA, LRP1, LRP10, LRP11, LRP11-AS1, LRP12, LRP1B, LRP2, LRP2BP, LRP3, LRP4, LRP4-AS1, LRP5, LRP5L, LRP6, LRP8, LRPAP1, LRPPRC, LRR1,
LRRC1, LRRC1-DT, LRRC10B, LRRC14, LRRC15, LRRC17, LRRC2, LRRC2-AS1, LRRC20, LRRC23, LRRC24, LRRC25, LRRC26, LRRC27, LRRC28, LRRC3, LRRC3-DT, LRRC31, LRRC32, LRRC34, LRRC36, LRRC37A11P, LRRC37A15P, LRRC37A17P, LRRC37A3,
LRRC37A5P, LRRC37A6P, LRRC37A7P, LRRC37B, LRRC38, LRRC4, LRRC40, LRRC41, LRRC42, LRRC43, LRRC45, LRRC46, LRRC47, LRRC49, LRRC4B, LRRC4C, LRRC51, LRRC52, LRRC56, LRRC57, LRRC58, LRRC59, LRRC61, LRRC63, LRRC69,
LRRC7, LRRC70, LRRC71, LRRC72, LRRC73, LRRC74A, LRRC74B, LRRC75A, LRRC75B, LRRC77P, LRRC78P, LRRC8A, LRRC8B, LRRC8C, LRRC8C-DT, LRRC8D, LRRC8E, LRRC9, LRRCC1, LRRD1, LRRFIP1, LRRFIP2, LRRIQ1, LRRIQ3, LRRIQ4,
LRRK1, LRRK2, LRRN1, LRRN4, LRRN4CL, LRSAM1, LRTM1, LRWD1, LSG1, LSM1, LSM10, LSM11, LSM12, LSM14A, LSM14B, LSM2, LSM3, LSM4, LSM5, LSM6, LSM7, LSM8, LSMEM1, LSP1, LSR,
LSS, LST1, LTA, LTA4H, LTAP1, LTB, LTB4R, LTB4R2, LTBP1, LTBP2, LTBP3, LTBP4, LTBR, LTC4S, LTF, LTN1, LTO1, LTO1P1, LTV1, LTV1P1, LUARIS, LUC7L, LUC7L2, LUC7L3, LUCAT1,
LUM, LURAP1, LURAP1L, LURAP1L-AS1, LUZP1, LUZP2, LVRN, LXN, LY6E, LY6G5B, LY6G5C, LY6G6C, LY6H, LY6K, LY6S-AS1, LY75, LY75-CD302, LY9, LY96, LYAR, LYG2, LYL1, LYLDT1, LYN, LYNX1,
LYPD1, LYPD3, LYPD5, LYPD6, LYPD6B, LYPLA1, LYPLA2, LYPLAL1, LYPLAL1-DT, LYRM1, LYRM2, LYRM4, LYRM7, LYRM9, LYSET, LYSMD1, LYSMD2, LYSMD3, LYSMD4, LYST, LYVE1, LYZ, LYZL6, LZIC, LZTFL1,
LZTR1, LZTS1, LZTS1-AS1, LZTS2, LZTS3, M1AP, M6PR, MAB21L3, MAB21L4, MACC1, MACF1, MACIR, MACO1, MACROD1, MACROD2, MACROD2-AS1, MACROH2A1, MACROH2A2, MAD1L1, MAD2L1, MAD2L1BP, MAD2L2, MADCAM1, MADD, MAEA,
MAEL, MAF, MAF1, MAFA, MAFB, MAFF, MAFG, MAFG-AS1, MAFK, MAFTRR, MAG, MAGEB1, MAGEB2, MAGEC3, MAGED1, MAGED2, MAGEF1, MAGEH1, MAGI1, MAGI1-AS1, MAGI1-IT1, MAGI2, MAGI2-AS3, MAGI3, MAGIX,
MAGOH, MAGOH-DT, MAGOHB, MAGT1, MAHAC, MAIP1, MAJIN, MAK, MAK16, MAL, MAL2, MALAT1, MALL, MALRD1, MALSU1, MALT1, MALT1-AS1, MAMDC2, MAMDC2-AS1, MAMDC4, MAML1, MAML2, MAML3, MAMLD1, MAMSTR,
MAN1A1, MAN1A2, MAN1B1, MAN1B1-DT, MAN1C1, MAN2A1, MAN2A2, MAN2B1, MAN2B2, MAN2C1, MANBA, MANBAL, MANCR, MANEA, MANEA-DT, MANEAL, MANF, MANSC1, MAOA, MAP1A, MAP1B, MAP1LC3A, MAP1LC3B, MAP1LC3B2, MAP1S,
MAP2, MAP2K1, MAP2K2, MAP2K3, MAP2K4P1, MAP2K5, MAP2K5-DT, MAP2K6, MAP2K7, MAP3K1, MAP3K10, MAP3K11, MAP3K12, MAP3K13, MAP3K14, MAP3K15, MAP3K2, MAP3K2-DT, MAP3K20, MAP3K20-AS1, MAP3K21, MAP3K3, MAP3K4, MAP3K4-AS1, MAP3K5,
MAP3K5-AS1, MAP3K6, MAP3K7, MAP3K7CL, MAP3K8, MAP3K9, MAP3K9-DT, MAP4, MAP4K1, MAP4K2, MAP4K3, MAP4K3-DT, MAP4K4, MAP4K5, MAP6, MAP6D1, MAP7, MAP7-AS1, MAP7D1, MAP7D2, MAP7D3, MAP9, MAPDA, MAPK1, MAPK10,
MAPK11, MAPK12, MAPK13, MAPK14, MAPK15, MAPK1IP1L, MAPK3, MAPK6, MAPK6-DT, MAPK7, MAPK8, MAPK8IP1, MAPK8IP2, MAPK8IP3, MAPK8IP3-AS1, MAPK9, MAPK9-DT, MAPKAP1, MAPKAPK2, MAPKAPK3, MAPKAPK5, MAPKAPK5-AS1, MAPKBP1, MAPRE1, MAPRE2,
MAPRE3, MAPT, MAPT-IT1, MARCHF1, MARCHF10, MARCHF10-AS1, MARCHF2, MARCHF3, MARCHF4, MARCHF5, MARCHF6, MARCHF6-DT, MARCHF7, MARCHF8, MARCHF9, MARCKS, MARCKSL1, MARF1, MARK1, MARK2, MARK3, MARK4, MARS1, MARS2, MARVELD1,
MARVELD2, MARVELD3, MASCRNA, MASP1, MAST1, MAST2, MAST3, MAST4, MASTL, MAT1A, MAT2A, MAT2B, MATCAP1, MATCAP2, MATK, MATN1, MATN1-AS1, MATN2, MATN3, MATR3, MAU2, MAVS, MAX, MAX-AS1, MAZ,
MB, MB21D2, MBD1, MBD2, MBD3, MBD3L1, MBD4, MBD5, MBD6, MBIP, MBL1P, MBLAC2, MBNL1, MBNL1-AS1, MBNL2, MBNL3, MBOAT1, MBOAT2, MBOAT7, MBP, MBTD1, MBTPS1, MBTPS2, MC1R, MC4R,
MC5R, MCAM, MCAT, MCC, MCCC1, MCCC2, MCCD1P1, MCEE, MCEMP1, MCF2L, MCF2L2, MCF2L2P1, MCFD2, MCFD2-AS1, MCHR1, MCHR2, MCHR2-AS1, MCIDAS, MCL1, MCM10, MCM2, MCM3, MCM3AP, MCM3AP-AS1, MCM4,
MCM5, MCM6, MCM7, MCM8, MCM8-AS1, MCM9, MCMBP, MCMDC2, MCOLN1, MCOLN2, MCOLN3, MCPH1, MCPH1-DT, MCRIP1, MCRIP2, MCRS1, MCTP1, MCTP2, MCTS1, MCTS2, MCU, MCUB, MCUR1, MDC1, MDFI,
MDFIC, MDGA1, MDGA2, MDH1, MDH1B, MDH2, MDK, MDM2, MDM4, MDN1, MDP1, MDS2, ME1, ME2, ME3, MEA1, MEAF6, MEAK7, MECOM, MECP2, MECR, MED1, MED10, MED11, MED12,
MED12L, MED13, MED13L, MED14, MED15, MED16, MED17, MED18, MED19, MED20, MED21, MED22, MED23, MED24, MED25, MED26, MED27, MED28, MED28-DT, MED29, MED30, MED31, MED4, MED6, MED7,
MED8, MED9, MEDAG, MEF2A, MEF2C, MEF2C-AS1, MEF2C-AS2, MEF2D, MEFV, MEG3, MEGF10, MEGF11, MEGF6, MEGF8, MEGF9, MEI1, MEIG1, MEIOB, MEIOC, MEIS1, MEIS1-AS2, MEIS2, MEIS3, MELK, MELTF,
MELTF-AS1, MEMO1, MEMO1P4, MEN1, MEOX1, MEOX2, MEPCE, MERTK, MESD, MESP1, MESP2, MEST, MESTIT1, MET, METAP1, METAP1D, METAP2, Metazoa_SRP, METRN, METRNL, METTL1, METTL13, METTL14, METTL14-DT, METTL15,
METTL16, METTL17, METTL18, METTL21A, METTL21AP1, METTL21EP, METTL22, METTL23, METTL25, METTL25B, METTL26, METTL27, METTL2A, METTL2B, METTL3, METTL4, METTL5, METTL6, METTL8, METTL9, MEX3A, MEX3B, MEX3C, MEX3D, MFAP1,
MFAP2, MFAP3, MFAP4, MFAP5, MFF, MFF-DT, MFGE8, MFHAS1, MFN1, MFN2, MFNG, MFSD1, MFSD11, MFSD12, MFSD2A, MFSD2B, MFSD6, MFSD8, MGA, MGAM, MGAT1, MGAT2, MGAT3, MGAT4A, MGAT4B,
MGAT5, MGAT5B, MGC16275, MGLL, MGME1, MGMT, MGP, MGRN1, MGST1, MGST2, MGST3, MHENCR, MIA, MIA2, MIA2-AS1, MIA3, MIAT, MIATNB, MIB1, MIB2, MICA, MICAL1, MICAL2, MICAL3, MICALL1,
MICALL2, MICB, MICOS10, MICOS10-DT, MICOS13, MICU1, MICU2, MICU3, MID1, MID1IP1, MID2, MIDEAS, MIDEAS-AS1, MIDN, MIEF1, MIEF2, MIEN1, MIER1, MIER2, MIER3, MIF, MIF4GD, MIF4GD-DT, MIGA1, MIGA2,
MIIP, MILIP, MILR1, MIMS1, MIMT1, MINAR1, MINAR2, MINCR, MINDY1, MINDY2, MINDY2-DT, MINDY3, MINDY4, MINK1, MINPP1, MIOS, MIOX, MIP, MIPEP, MIPEPP3, MIPOL1, MIR100HG, MIR103A2, MIR106AHG, MIR106B,
MIR1180, MIR1193, MIR1200, MIR1205, MIR1207, MIR1208, MIR1224, MIR1225, MIR1226, MIR122HG, MIR1237, MIR124-1HG, MIR124-2HG, MIR1244-2, MIR1249, MIR1258, MIR125A, MIR125B1, MIR126, MIR1260B, MIR1268A, MIR1269B, MIR1272, MIR1276, MIR1282,
MIR1284, MIR1285-1, MIR1289-1, MIR1289-2, MIR129-2, MIR1290, MIR1293, MIR1299, MIR1302-3, MIR1302-5, MIR1302-8, MIR130A, MIR130AHG, MIR132, MIR1322, MIR1343, MIR135B, MIR137HG, MIR140, MIR141, MIR142HG, MIR145, MIR146B, MIR1470, MIR148A,
MIR150, MIR151A, MIR151B, MIR152, MIR153-1, MIR1538, MIR154, MIR155HG, MIR17HG, MIR181A2HG, MIR181B2, MIR182, MIR183, MIR186, MIR190B, MIR191, MIR1915, MIR1915HG, MIR193A, MIR193B, MIR193BHG, MIR194-2HG, MIR196A2, MIR1976, MIR199A2,
MIR199B, MIR200A, MIR200B, MIR200C, MIR200CHG, MIR202HG, MIR203A, MIR205HG, MIR208B, MIR210, MIR210HG, MIR2113HG, MIR2116, MIR212, MIR216A, MIR219A1, MIR223HG, MIR2278, MIR22HG, MIR2355, MIR2392, MIR23A, MIR23B, MIR25, MIR26A1,
MIR26B, MIR27A, MIR27B, MIR298, MIR299, MIR300, MIR301B, MIR302A, MIR302C, MIR302CHG, MIR302D, MIR302E, MIR3074, MIR30A, MIR30B, MIR30D, MIR3120, MIR3124, MIR3125, MIR3134, MIR3135B, MIR3138, MIR3139, MIR3142HG, MIR3143,
MIR3147, MIR3148, MIR3150BHG, MIR3153, MIR3154, MIR3155A, MIR3157, MIR3158-1, MIR3159, MIR3161, MIR3163, MIR3165, MIR3166, MIR3170, MIR3174, MIR3178, MIR3180-5, MIR3181, MIR3183, MIR3185, MIR3188, MIR3189, MIR3190, MIR3193, MIR3195,
MIR3196, MIR3198-1, MIR3199-2, MIR31HG, MIR32, MIR3200, MIR3202-2, MIR320A, MIR320C1, MIR325HG, MIR331, MIR338, MIR33A, MIR345, MIR34AHG, MIR34B, MIR34C, MIR3613, MIR3617, MIR3619, MIR3621, MIR3622B, MIR3646, MIR3649, MIR3651,
MIR3659HG, MIR365A, MIR3661, MIR3663, MIR3664, MIR3665, MIR3667HG, MIR367, MIR3678, MIR3680-1, MIR3681HG, MIR3682, MIR3683, MIR3684, MIR3686, MIR370, MIR373, MIR375, MIR378A, MIR378D1, MIR378D2HG, MIR378G, MIR378H, MIR378J, MIR3907,
MIR3912, MIR3913-1, MIR3918, MIR3922, MIR3925, MIR3928, MIR3929, MIR3934, MIR3936, MIR3936HG, MIR3939, MIR3943, MIR3945HG, MIR3972, MIR3978, MIR411, MIR422A, MIR425, MIR4254, MIR4257, MIR4258, MIR4259, MIR4265, MIR4273, MIR4276,
MIR4277, MIR4279, MIR4281, MIR4288, MIR4290, MIR4292, MIR4298, MIR4300HG, MIR4306, MIR4307HG, MIR4309, MIR431, MIR4311, MIR4312, MIR4314, MIR4322, MIR4325, MIR433, MIR4422HG, MIR4425, MIR4432HG, MIR4434, MIR4435-2HG, MIR4437, MIR4441,
MIR4448, MIR4449, MIR4453HG, MIR4456, MIR4457, MIR4458HG, MIR4462, MIR4466, MIR4470, MIR4471, MIR4475, MIR4478, MIR4479, MIR4482, MIR4483, MIR4487, MIR4488, MIR4492, MIR4493, MIR4497, MIR4498, MIR4499, MIR449C, MIR4500HG, MIR4505,
MIR4511, MIR4512, MIR4513, MIR4514, MIR4515, MIR4519, MIR451B, MIR4521, MIR4522, MIR4526, MIR4530, MIR4531, MIR4536-1, MIR4539, MIR454, MIR4633, MIR4634, MIR4636, MIR4637, MIR4638, MIR4644, MIR4645, MIR4648, MIR4650-2, MIR4654,
MIR4659A, MIR4659B, MIR4663, MIR4664, MIR4665, MIR4668, MIR4669, MIR4672, MIR4673, MIR4674, MIR4679-1, MIR4685, MIR4690, MIR4695, MIR4697HG, MIR4706, MIR4710, MIR4716, MIR4718, MIR4726, MIR4727, MIR4731, MIR4733, MIR4733HG, MIR4734,
MIR4736, MIR4737, MIR4740, MIR4742, MIR4744, MIR4746, MIR4749, MIR4754, MIR4757, MIR4766, MIR4767, MIR4769, MIR4772, MIR4776-2, MIR4779, MIR4783, MIR4787, MIR4795, MIR4797, MIR4799, MIR488, MIR493, MIR494, MIR4999, MIR499B,
MIR5002, MIR502, MIR505, MIR5087, MIR5089, MIR5091, MIR5092, MIR5093, MIR5094, MIR515-2, MIR5188, MIR5191, MIR5194, MIR5195, MIR520G, MIR521-1, MIR521-2, MIR539, MIR543, MIR544A, MIR548A2, MIR548A3, MIR548AA1, MIR548AC, MIR548AJ2,
MIR548AK, MIR548AL, MIR548AM, MIR548AQ, MIR548AU, MIR548AW, MIR548D1, MIR548F1, MIR548H2, MIR548J, MIR548K, MIR548O, MIR548O2, MIR548Q, MIR548S, MIR550B1, MIR553, MIR554, MIR5584, MIR5585, MIR5588, MIR5591, MIR567, MIR5680, MIR5681B,
MIR5682, MIR5684, MIR5685, MIR5689, MIR5689HG, MIR5691, MIR5695, MIR5696, MIR5698, MIR570, MIR5700, MIR5702, MIR5707, MIR5708, MIR572, MIR574, MIR5787, MIR579, MIR583, MIR583HG, MIR584, MIR590, MIR595, MIR596, MIR599,
MIR600HG, MIR604, MIR6068, MIR6070, MIR6080, MIR6081, MIR6085, MIR6089, MIR6090, MIR6124, MIR613, MIR6131, MIR6134, MIR615, MIR616, MIR618, MIR620, MIR621, MIR623, MIR625, MIR638, MIR640, MIR643, MIR647, MIR6504,
MIR6509, MIR6515, MIR655, MIR657, MIR659, MIR661, MIR662, MIR670, MIR670HG, MIR6715A, MIR6720, MIR6728, MIR6730, MIR6735, MIR6737, MIR6738, MIR6739, MIR6745, MIR6747, MIR6749, MIR6754, MIR6762, MIR6763, MIR6774, MIR6775,
MIR6779, MIR6780B, MIR6781, MIR6783, MIR6786, MIR6790, MIR6793, MIR6794, MIR6796, MIR6797, MIR6798, MIR6799, MIR6801, MIR6807, MIR6809, MIR6811, MIR6813, MIR6815, MIR6817, MIR6819, MIR6821, MIR6825, MIR6827, MIR6828, MIR6832,
MIR6833, MIR6835, MIR6853, MIR6854, MIR6855, MIR6856, MIR6858, MIR6860, MIR6867, MIR6871, MIR6874, MIR6885, MIR6888, MIR6889, MIR6891, MIR6892, MIR6894, MIR6895, MIR7-2, MIR7-3, MIR7-3HG, MIR7111, MIR7153, MIR7155, MIR7156,
MIR7157, MIR7161, MIR759, MIR760, MIR762, MIR762HG, MIR770, MIR7843, MIR7845, MIR7848, MIR7849, MIR7852, MIR7974, MIR7975, MIR7976, MIR7977, MIR8058, MIR8062, MIR8064, MIR8073, MIR8083, MIR8086, MIR875, MIR877, MIR889,
MIR9-1, MIR9-1HG, MIR9-3HG, MIR924HG, MIR93, MIR933, MIR942, MIR96, MIR99AHG, MIR99B, MIRLET7A1, MIRLET7A1HG, MIRLET7E, MIRLET7F1, MIRLET7G, MIRLET7I, MIRLET7IHG, MIS12, MIS18A, MIS18A-AS1, MIS18BP1, MISFA, MISO1, MISP, MISP3,
MITD1, MITF, MIX23, MIXL1, MKI67, MKKS, MKLN1, MKLN1-AS, MKNK1, MKNK2, MKRN1, MKRN2, MKRN2OS, MKRN3, MKS1, MKX, MLANA, MLC1, MLEC, MLF1, MLF1-DT, MLF2, MLH1, MLH3, MLKL,
MLLT1, MLLT10, MLLT3, MLLT6, MLN, MLPH, MLST8, MLX, MLXIP, MLXIPL, MLYCD, MMAB, MMACHC, MMADHC, MMADHC-DT, MMD, MME, MMEL1, MMP1, MMP10, MMP11, MMP13, MMP14, MMP15, MMP16,
MMP17, MMP19, MMP2, MMP20, MMP20-AS1, MMP23B, MMP24, MMP24OS, MMP25, MMP28, MMP3, MMP7, MMP8, MMP9, MMRN1, MMRN2, MMS19, MMS22L, MMUT, MN1, MNAT1, MND1, MNMIP1, MNS1, MNT,
MNX1, MNX1-AS2, MOAP1, MOB1A, MOB1B, MOB2, MOB3A, MOB3B, MOB3C, MOB4, MOBP, MOCOS, MOCS1, MOCS2, MOCS2-DT, MOCS3, MOGAT1, MOGAT2, MOGAT3, MOGS, MOK, MON1A, MON1B, MON2, MORC2,
MORC2-AS1, MORC3, MORC4, MORF4L1, MORF4L2, MORN1, MORN2, MORN3, MORN4, MORN5, MOSMO, MOSPD1, MOSPD2, MOSPD3, MOV10, MOV10L1, MOXD1, MPC1, MPC2, MPDU1, MPDU1-AS1, MPDZ, MPG, MPHOSPH10, MPHOSPH10P1,
MPHOSPH6, MPHOSPH8, MPHOSPH9, MPI, MPIG6B, MPL, MPLKIP, MPND, MPO, MPP1, MPP2, MPP3, MPP4, MPP7, MPPE1, MPPED2, MPRIP, MPST, MPV17, MPV17L, MPV17L2, MPZ, MPZL1, MPZL2, MPZL3,
MR1, MRAP2, MRAS, MRC1, MRC2, MRE11, MREG, MRFAP1, MRFAP1L1, MRFAP1L2, MRGBP, MRGPRD, MRGPRF, MRGPRX11P, MRGPRX2, MRI1, MRM1, MRM2, MRM3, MRM3P2, MRNIP, MRNIP-DT, MRO, MROCKI, MROH1,
MROH2A, MROH2B, MROH3P, MROH5, MROH6, MROH7, MROH8, MROH9, MRPL1, MRPL10, MRPL11, MRPL12, MRPL13, MRPL14, MRPL15, MRPL16, MRPL17, MRPL18, MRPL19, MRPL2, MRPL20, MRPL20-AS1, MRPL21, MRPL22, MRPL24,
MRPL27, MRPL28, MRPL2P1, MRPL3, MRPL30, MRPL32, MRPL33, MRPL34, MRPL35, MRPL36, MRPL37, MRPL38, MRPL39, MRPL4, MRPL40, MRPL41, MRPL42, MRPL42P6, MRPL43, MRPL44, MRPL45, MRPL46, MRPL47, MRPL48, MRPL49,
MRPL50, MRPL51, MRPL52, MRPL53, MRPL54, MRPL55, MRPL57, MRPL57P1, MRPL57P7, MRPL57P8, MRPL58, MRPL9, MRPS10, MRPS11, MRPS12, MRPS14, MRPS15, MRPS16, MRPS17, MRPS18A, MRPS18B, MRPS18C, MRPS2, MRPS21, MRPS21P8,
MRPS22, MRPS23, MRPS24, MRPS25, MRPS26, MRPS27, MRPS28, MRPS30, MRPS30-DT, MRPS31, MRPS31P5, MRPS33, MRPS34, MRPS35, MRPS5, MRPS6, MRPS7, MRPS9, MRPS9-AS1, MRPS9-AS2, MRRF, MRS2, MRTFA, MRTFB, MRTO4,
MS4A1, MS4A13, MS4A14, MS4A15, MS4A3, MS4A4A, MS4A6A, MS4A6E, MS4A7, MSANTD2, MSANTD2-AS1, MSANTD3, MSANTD4, MSC, MSC-AS1, MSGN1, MSH2, MSH3, MSH4, MSH5, MSH5-SAPCD1, MSH6, MSI1, MSI2, MSI2-AS1,
MSL1, MSL2, MSL3, MSL3P1, MSLN, MSMO1, MSMP, MSN, MSR1, MSRA, MSRB1, MSRB2, MSRB3, MST1, MST1L, MST1R, MSTO1, MSX1, MSX2, MT-ATP6, MT-ATP8, MT-CO1, MT-CO2, MT-CO3, MT-CYB,
MT-ND1, MT-ND2, MT-ND3, MT-ND4, MT-ND4L, MT-ND5, MT-ND6, MT-RNR1, MT-RNR2, MT-TA, MT-TC, MT-TD, MT-TE, MT-TF, MT-TG, MT-TH, MT-TI, MT-TK, MT-TL1, MT-TL2, MT-TM, MT-TN, MT-TP, MT-TQ, MT-TR,
MT-TS1, MT-TS2, MT-TT, MT-TV, MT-TW, MT-TY, MT1A, MT1B, MT1E, MT1F, MT1G, MT1IP, MT1M, MT1X, MT2A, MT3, MTA1, MTA1-DT, MTA2, MTA3, MTA3P1, MTAP, MTAPP2, MTARC1, MTARC2,
MTATP6P13, MTBP, MTCH1, MTCH2, MTCL1, MTCL2, MTCL3, MTCO1P15, MTCO1P30, MTCO1P53, MTCO1P58, MTCO1P8, MTCO2P30, MTCO3P12, MTCO3P2, MTCO3P21, MTCO3P23, MTCP1, MTCYBP6, MTDH, MTDHP4, MTERF1, MTERF2, MTERF3, MTERF4,
MTF1, MTF2, MTFMT, MTFP1, MTFR1, MTFR1L, MTFR2, MTG1, MTG2, MTHFD1, MTHFD1L, MTHFD2, MTHFD2L, MTHFR, MTHFS, MTHFSD, MTIF2, MTIF3, MTLN, MTM1, MTMR1, MTMR10, MTMR11, MTMR12, MTMR14,
MTMR2, MTMR3, MTMR4, MTMR7, MTMR8, MTMR9, MTMR9LP, MTNAP1, MTND1P15, MTND1P9, MTND2P11, MTND2P31, MTND2P7, MTND2P8, MTND3P12, MTND3P21, MTND4LP23, MTND4P12, MTND4P18, MTND5P11, MTND5P17, MTND6P16, MTND6P22, MTND6P4, MTO1,
MTOR, MTPAP, MTPN, MTR, MTRES1, MTREX, MTRF1, MTRF1L, MTRFR, MTRR, MTSS1, MTSS2, MTTP, MTURN, MTUS1, MTUS1-DT, MTUS2, MTX1, MTX2, MTX3, MUC1, MUC12, MUC12-AS1, MUC13, MUC17,
MUC19, MUC20, MUC21, MUC3A, MUC4, MUC5AC, MUC6, MUCL1, MUL1, MUS81, MUSK, MUTYH, MVB12A, MVB12B, MVD, MVK, MVP, MX1, MX2, MXD1, MXD3, MXD4, MXI1, MXRA5, MXRA7,
MXRA8, MYADM, MYADML, MYB, MYBBP1A, MYBL1, MYBL2, MYBPC2, MYBPHL, MYC, MYCBP, MYCBP2, MYCBP2-AS1, MYCBPAP, MYCL, MYCN, MYCNOS, MYCNUT, MYCT1, MYD88, MYDGF, MYEF2, MYEOV, MYG1, MYG1-AS1,
MYH10, MYH11, MYH14, MYH16, MYH2, MYH7, MYH7B, MYH9, MYH9-DT, MYL11, MYL12-AS1, MYL12A, MYL12B, MYL2, MYL3, MYL4, MYL5, MYL6, MYL6B, MYL6B-AS1, MYL9, MYLIP, MYLK, MYLK3, MYNN,
MYO10, MYO15A, MYO15B, MYO18A, MYO18B, MYO19, MYO1A, MYO1B, MYO1B-AS1, MYO1C, MYO1D, MYO1E, MYO1F, MYO1G, MYO1H, MYO3A, MYO3B, MYO3B-AS1, MYO5A, MYO5B, MYO5C, MYO6, MYO7A, MYO7B, MYO9A,
MYO9A-AS1, MYO9B, MYOCD, MYOCOS, MYOF, MYOM1, MYOM2, MYOM3, MYORG, MYOZ3, MYPN, MYPOP, MYRF, MYRF-AS1, MYRFL, MYRIP, MYSM1, MYT1L, MYZAP, MZB1, MZF1, MZT1, MZT2A, MZT2B, N4BP1,
N4BP2, N4BP2L1, N4BP2L2, N4BP3, NAA10, NAA11, NAA15, NAA16, NAA20, NAA25, NAA30, NAA35, NAA38, NAA40, NAA50, NAA50P2, NAA60, NAA80, NAAA, NAALAD2, NAALADL1, NAALADL2, NAB1, NAB2, NABP1,
NABP2, NACA, NACA3P, NACA4P, NACAD, NACC1, NACC2, NADK, NADK2, NADSYN1, NAE1, NAF1, NAGA, NAGK, NAGLU, NAGPA, NAGPA-AS1, NAGS, NAIF1, NALCN, NALCN-AS1, NALF1, NALF2, NALT1, NAMPT,
NAMPT-AS1, NAMPTP1, NANOG, NANOS1, NANOS3, NANP, NANS, NAP1L1, NAP1L3, NAP1L4, NAP1L5P1, NAP1L6P, NAPA, NAPB, NAPEPLD, NAPG, NAPRT, NAPSA, NAPSB, NARF, NARF-AS2, NARS1, NARS2, NASP, NAT1,
NAT10, NAT14, NAT8, NAT9, NATD1, NAV1, NAV2, NAV2-AS3, NAV3, NAXD, NAXD-AS1, NAXE, NAXEP1, NBAS, NBDY, NBEA, NBEAL1, NBEAL2, NBN, NBPF1, NBPF11, NBPF12, NBPF14, NBPF15, NBPF19,
NBPF25P, NBPF26, NBPF3, NBPF9, NBR1, NBR2, NCALD, NCAM1, NCAM1-AS2, NCAM2, NCAPD2, NCAPD3, NCAPG, NCAPG2, NCAPH, NCAPH2, NCBP1, NCBP2, NCBP2AS2, NCBP2L, NCBP3, NCDN, NCEH1, NCF2, NCF4,
NCF4-AS1, NCK1, NCK1-DT, NCK2, NCKAP1, NCKAP1L, NCKAP5, NCKAP5-AS2, NCKAP5L, NCKIPSD, NCLN, NCOA1, NCOA2, NCOA3, NCOA4, NCOA5, NCOA6, NCOA7, NCOR1, NCOR2, NCR1, NCR3, NCR3LG1, NCS1, NCSTN,
NDC1, NDC80, NDE1, NDEL1, NDFIP1, NDFIP2, NDFIP2-AS1, NDN, NDNF, NDOR1, NDP, NDP-AS1, NDRG1, NDRG2, NDRG3, NDRG4, NDST1, NDST2, NDST3, NDUFA1, NDUFA10, NDUFA11, NDUFA12, NDUFA13, NDUFA2,
NDUFA3, NDUFA3P2, NDUFA5, NDUFA6, NDUFA6-DT, NDUFA7, NDUFA8, NDUFA9, NDUFAB1, NDUFAB1P1, NDUFAF1, NDUFAF2, NDUFAF3, NDUFAF4, NDUFAF5, NDUFAF6, NDUFAF7, NDUFAF8, NDUFB1, NDUFB10, NDUFB10P2, NDUFB11, NDUFB11P1, NDUFB2, NDUFB2-AS1,
NDUFB2P1, NDUFB3, NDUFB4, NDUFB4P3, NDUFB5, NDUFB6, NDUFB7, NDUFB8, NDUFB8P1, NDUFB8P2, NDUFB9, NDUFC1, NDUFC2, NDUFC2-KCTD14, NDUFS1, NDUFS2, NDUFS3, NDUFS4, NDUFS5, NDUFS5P2, NDUFS6, NDUFS7, NDUFS8, NDUFV1, NDUFV1-DT,
NDUFV2, NDUFV2-AS1, NDUFV3, NEAT1, NEB, NEBL, NECAB1, NECAB2, NECAB3, NECAP1, NECAP2, NECTIN1, NECTIN2, NECTIN3, NECTIN4, NEDD1, NEDD4, NEDD4L, NEDD8, NEDD8-MDP1, NEDD9, NEFL, NEFM, NEGR1, NEGR1-IT1,
NEIL1, NEIL2, NEIL3, NEK1, NEK10, NEK11, NEK2, NEK2-DT, NEK3, NEK4, NEK4P2, NEK5, NEK6, NEK7, NEK8, NEK9, NELFA, NELFB, NELFCD, NELFE, NELL2, NEMF, NEMP1, NEMP2, NEMP2-DT,
NENF, NENFP3, NEO1, NEPRO-AS1, NES, NET1, NETO1, NETO2, NEU1, NEU3, NEU4, NEUID, NEURL1, NEURL1-AS1, NEURL1B, NEURL2, NEURL3, NEURL4, NEUROD1, NEUROD2, NEUROG2, NEUROG2-AS1, NEXN, NF1, NF2,
NFASC, NFAT5, NFATC1, NFATC2, NFATC2IP, NFATC2IP-AS1, NFATC3, NFATC4, NFE2, NFE2L1, NFE2L1-DT, NFE2L2, NFE2L3, NFE4, NFIA, NFIA-AS1, NFIB, NFIB-AS1, NFIC, NFIL3, NFIX, NFKB1, NFKB2, NFKBIA, NFKBIB,
NFKBID, NFKBIE, NFKBIL1, NFKBIZ, NFRKB, NFS1, NFU1, NFX1, NFXL1, NFYA, NFYB, NFYC, NGB, NGDN, NGEF, NGFR, NGLY1, NGRN, NHEJ1, NHERF1, NHERF2, NHLRC1, NHLRC2, NHLRC3, NHLRC4,
NHP2, NHS, NHSL1, NHSL2, NHSL3, NIBAN1, NIBAN2, NIBAN3, NICN1, NICOL1, NID1, NID2, NIF3L1, NIFK, NIFK-AS1, NIFKP4, NIFKP9, NIM1K, NIN, NINJ1, NINJ2, NINJ2-AS1, NINL, NIP7, NIPA1,
NIPA2, NIPAL1, NIPAL2, NIPAL3, NIPAL4, NIPBL, NIPSNAP1, NIPSNAP2, NIPSNAP3A, NIPSNAP3B, NISCH, NIT1, NIT2, NKAIN1, NKAIN2, NKAIN3, NKAIN4, NKAP, NKAPD1, NKAPL, NKAPP1, NKD1, NKD2, NKG7, NKILA,
NKIRAS1, NKIRAS2, NKPD1, NKRF, NKTR, NKX2-1, NKX2-2, NKX2-3, NKX2-5, NKX2-6, NKX3-1, NKX3-2, NKX6-1, NKX6-2, NKX6-3, NLE1, NLGN1, NLGN2, NLGN3, NLGN4X, NLK, NLN, NLRC3, NLRC4, NLRC5,
NLRP1, NLRP10, NLRP12, NLRP14, NLRP2, NLRP3, NLRP4, NLRX1, NMB, NMBR, NMD3, NME1, NME1-NME2, NME2, NME3, NME4, NME5, NME6, NME7, NME9, NMNAT1, NMNAT2, NMNAT3, NMRAL1, NMRAL2P,
NMRK1, NMT1, NMT2, NMU, NMUR1, NNMT, NNT, NOA1, NOAZFP, NOB1, NOC2L, NOC2LP1, NOC3L, NOC4L, NOCT, NOD1, NOD2, NODAL, NOG, NOL10, NOL11, NOL12, NOL3, NOL4, NOL4L,
NOL4L-AS1, NOL4L-DT, NOL6, NOL7, NOL8, NOL9, NOLC1, NOM1, NOMO2, NOMO3, NONO, NOP10, NOP14, NOP16, NOP2, NOP53, NOP56, NOP58, NOP9, NOPCHAP1, NORAD, NOS1, NOS1AP, NOS2P4, NOS3,
NOSIP, NOSTRIN, NOTCH1, NOTCH2, NOTCH2NLA, NOTCH2P1, NOTCH3, NOTCH4, NOTO, NOTUM, NOVA1, NOVA1-DT, NOVA2, NOX1, NOX4, NOX5, NOXA1, NOXO1, NOXRED1, NPAS1, NPAS2, NPAS3, NPAS4, NPAT, NPB,
NPC1, NPC2, NPDC1, NPEPPS, NPEPPSP1, NPFFR2, NPHP1, NPHP3, NPHP3-ACAD11, NPHP3-AS1, NPHP4, NPHS1, NPIPB14P, NPIPB2, NPL, NPLOC4, NPM1, NPM1P39, NPM2, NPM3, NPNT, NPPA, NPPA-AS1, NPPB, NPPC,
NPR1, NPR2, NPR3, NPRL2, NPRL3, NPSR1-AS1, NPTN, NPTX1, NPW, NPY, NPY1R, NPY2R, NQO1, NQO1-DT, NQO2, NQO2-AS1, NR0B1, NR0B2, NR1D1, NR1D2, NR1H2, NR1H3, NR1I2, NR1I3, NR2C1,
NR2C2, NR2C2AP, NR2E1, NR2E3, NR2F1, NR2F1-AS1, NR2F2, NR2F2-AS1, NR2F6, NR3C1, NR3C1P1, NR3C2, NR4A1, NR4A2, NR4A3, NR5A2, NR6A1, NRARP, NRAS, NRAV, NRBF2, NRBP1, NRBP2, NRCAM, NRDC,
NRDE2, NREP, NREPP2, NRF1, NRG1, NRG2, NRG3, NRG4, NRGN, NRIP1, NRIP2, NRIP3, NRIP3-DT, NRK, NRL, NRM, NRN1, NRN1L, NRP1, NRP2, NRROS, NRSN2, NRSN2-AS1, NRTN, NRXN1
